carbon catabolite repression of transcription
Homo sapiens, Harmonizome dataset GO Biological Process Annotations 2015

A transcription regulation process in which the presence of one carbon source leads to a decrease in the frequency, rate, or extent of transcription of specific genes involved in the metabolism of other carbon sources. Carbon catabolite repression is a mechanism of genetic regulation which the accumulation of catabolites of one substance in the cell represses the formation of enzymes that contribute to the catabolism of other substances. (Gene Ontology, GO_0045013)

Link: http://amigo.geneontology.org/amigo/term/GO:0045013
Set type: biological process

Genes (2):
- CHMP1A (charged multivesicular body protein 1A)
- FOXA2 (forkhead box A2)
